Organism: Xenopus tropicalis
Source: Alliance of Genome Resources disease annotations
Evidence codes: IEA electronic annotation

Associated genes (1):
- pmp22 (peripheral myelin protein 22): implicated via orthology, IEA based on PMP22 (Hsa), Pmp22 (Mmu)

Disease: hereditary neuropathy with liability to pressure palsies
A neuropathy characterized by autosomal dominant inheritance of peroneal muscle weakness, peripheral neuropathy, hyporeflexia, tomacula, segmental demyelination/remyelination, decreased motor nerve conduction that has material basis in deletion or point mutation of the PMP22 gene on chromosome 17p12.
Identifier: DOID:0060843
Synonyms: compression neuropathy; current pressure-sensitive neuropathy; familial pressure sensitive neuropathy; familial recurrent polyneuropathy; hereditary liability to pressure palsies; hereditary neuropathy with liability to pressure palsy
Parent terms: is a autosomal dominant disease; is a arthrogryposis multiplex congenita; is a motor peripheral neuropathy
